Abnormality of visual evoked potentials
Homo sapiens, Human Phenotype Ontology gene annotations

An anomaly of visually evoked potentials (VEP), which are electrical potentials, initiated by brief visual stimuli, which are recorded from the scalp overlying the visual cortex.

Identifier: HP:0000649
Synonyms: Abnormal vision evoked potentials; Abnormal visual evoked potential; Abnormal visual evoked responses; Abnormal visual-evoked potentials; VEP abnormalities
Parent terms: is a Abnormal visual electrophysiology; is a Abnormal brain-evoked potentials
Child terms with annotated genes: Abnormal flash visual evoked potentials (6); Undetectable visual evoked potentials (11); Abnormality of pattern visual evoked potentials (5)

Genes with this phenotype in their diseases (58):
- CYP27A1 (cytochrome P450 family 27 subfamily A member 1): Cerebrotendinous xanthomatosis (ORPHA:909, frequent)
- PLA2G6 (phospholipase A2 group VI): PLA2G6-related neurodegeneration, infantile-onset (ORPHA:35069, frequent); neurodegeneration with brain iron accumulation 2A (OMIM:256600)
- MT-ND5 (mitochondrially encoded NADH dehydrogenase 5): Leber hereditary optic neuropathy (ORPHA:104, occasional)
- OSTM1 (osteoclastogenesis associated transmembrane protein 1): Autosomal recessive malignant osteopetrosis (ORPHA:667, very frequent)
- ERCC6 (ERCC excision repair 6, chromatin remodeling factor): Cockayne syndrome type 2 (OMIM:133540)
- MT-ND1 (mitochondrially encoded NADH dehydrogenase 1): Leber hereditary optic neuropathy (ORPHA:104, occasional)
- OPA1 (OPA1 mitochondrial dynamin like GTPase): Autosomal dominant optic atrophy plus syndrome (ORPHA:1215, frequent)
- MT-ND2 (mitochondrially encoded NADH dehydrogenase 2): Leber hereditary optic neuropathy (ORPHA:104, occasional)
- CNGB3 (cyclic nucleotide gated channel subunit beta 3): Stargardt disease (ORPHA:827, very frequent)
- DNAJC30 (DnaJ heat shock protein family (Hsp40) member C30): Leber hereditary optic neuropathy (ORPHA:104, occasional)
- ERCC8 (ERCC excision repair 8, CSA ubiquitin ligase complex subunit): Cockayne syndrome type 1 (OMIM:216400)
- MT-ND6 (mitochondrially encoded NADH dehydrogenase 6): Leber hereditary optic neuropathy (ORPHA:104, occasional)
- TIMM8A (translocase of inner mitochondrial membrane 8A): Mohr-Tranebjaerg syndrome (ORPHA:52368, frequent)
- TCIRG1 (T cell immune regulator 1, ATPase H+ transporting V0 subunit a3): Autosomal recessive malignant osteopetrosis (ORPHA:667, very frequent)
- FXN (frataxin): Friedreich ataxia 1 (OMIM:229300)
- GALC (galactosylceramidase): Late-infantile/juvenile Krabbe disease (ORPHA:206443, frequent); Infantile Krabbe disease (ORPHA:206436, very frequent)
- PRPH2 (peripherin 2): Stargardt disease (ORPHA:827, very frequent)
- SNF8 (SNF8 subunit of ESCRT-II): neurodevelopmental disorder plus optic atrophy (OMIM:620784, 3/3)
- PROM1 (prominin 1): Stargardt disease (ORPHA:827, very frequent)
- ABCA4 (ATP binding cassette subfamily A member 4): Stargardt disease (ORPHA:827, very frequent)
- ARSA (arylsulfatase A): Metachromatic leukodystrophy, late infantile form (ORPHA:309256, occasional); Metachromatic leukodystrophy, adult form (ORPHA:309271, occasional); Metachromatic leukodystrophy, juvenile form (ORPHA:309263, occasional)
- ANTXR1 (ANTXR cell adhesion molecule 1): GAPO syndrome (OMIM:230740, 2/3)
- MT-ATP6 (mitochondrially encoded ATP synthase 6): Leber hereditary optic neuropathy (ORPHA:104, occasional)
- NDRG1 (N-myc downstream regulated 1): Charcot-Marie-Tooth disease type 4D (OMIM:601455)
- CLCN7 (Cl-/H+ antiporter 7): Autosomal recessive malignant osteopetrosis (ORPHA:667, very frequent)
- TYR (tyrosinase): Oculocutaneous albinism type 1A (ORPHA:79431, frequent)
- NDUFS2 (NADH:ubiquinone oxidoreductase core subunit S2): Leber hereditary optic neuropathy (ORPHA:104, occasional)
- LAMA2 (laminin subunit alpha 2): Laminin subunit alpha 2-related congenital muscular dystrophy (ORPHA:258, occasional)
- TBC1D20 (TBC1 domain family member 20): Micro syndrome (ORPHA:2510, frequent)
- ARHGEF2 (Rho/Rac guanine nucleotide exchange factor 2): neurodevelopmental disorder with midbrain and hindbrain malformations (OMIM:617523, 1/2)
- MOGS (mannosyl-oligosaccharide glucosidase): MOGS-CDG (ORPHA:79330, occasional)
- SNX10 (sorting nexin 10): Autosomal recessive malignant osteopetrosis (ORPHA:667, very frequent)
- MT-ND4L (mitochondrially encoded NADH 4L dehydrogenase): Leber hereditary optic neuropathy (ORPHA:104, occasional)
- MT-CO1 (mitochondrially encoded cytochrome c oxidase I): Leber hereditary optic neuropathy (ORPHA:104, occasional)
- TTPA (alpha tocopherol transfer protein): Ataxia with vitamin E deficiency (ORPHA:96, occasional)
- GJC2 (gap junction protein gamma 2): Autosomal recessive spastic paraplegia type 44 (ORPHA:320401, very frequent)
- MT-CYB (mitochondrially encoded cytochrome b): Leber hereditary optic neuropathy (ORPHA:104, occasional)
- POLG (DNA polymerase gamma, catalytic subunit): mitochondrial DNA depletion syndrome 4a (OMIM:203700)
- SLC25A22 (solute carrier family 25 member 22): developmental and epileptic encephalopathy, 3 (OMIM:609304, 2/2)
- SUCLA2 (succinate-CoA ligase ADP-forming subunit beta): Mitochondrial DNA depletion syndrome, encephalomyopathic form with methylmalonic aciduria (ORPHA:1933, very frequent)
- MT-CO3 (mitochondrially encoded cytochrome c oxidase III): Leber hereditary optic neuropathy (ORPHA:104, occasional)
- RAB18 (RAB18, member RAS oncogene family): Micro syndrome (ORPHA:2510, frequent)
- PSAP (prosaposin): Metachromatic leukodystrophy, late infantile form (ORPHA:309256, occasional); Metachromatic leukodystrophy, adult form (ORPHA:309271, occasional); Infantile Krabbe disease (ORPHA:206436, very frequent); 1 more
- MFF (mitochondrial fission factor): MFF-related encephalopathy due to mitochondrial and peroxisomal fission defect (ORPHA:485421, frequent)
- MFN2 (mitofusin 2): neuropathy, hereditary motor and sensory, type 6A (OMIM:601152)
- ACOX1 (acyl-CoA oxidase 1): Peroxisomal acyl-CoA oxidase deficiency (ORPHA:2971, very frequent)
- NOTCH3 (notch receptor 3): cerebral arteriopathy, autosomal dominant, with subcortical infarcts and leukoencephalopathy, type 1 (OMIM:125310)
- AAAS (aladin WD repeat nucleoporin): triple-A syndrome (OMIM:231550)
- EMC1 (ER membrane protein complex subunit 1): Global developmental delay-visual anomalies-progressive cerebellar atrophy-truncal hypotonia syndrome (ORPHA:480898, frequent); cerebellar atrophy, visual impairment, and psychomotor retardation; (OMIM:616875, 3/6)
- EPG5 (ectopic P-granules 5 autophagy tethering factor): neurodevelopmental disorder with parkinsonism or other movement abnormalities (OMIM:621506, 2/2)
- TNFSF11 (TNF superfamily member 11): Autosomal recessive malignant osteopetrosis (ORPHA:667, very frequent)
- ELOVL4 (ELOVL fatty acid elongase 4): Stargardt disease (ORPHA:827, very frequent); ichthyosis, spastic quadriplegia, and impaired intellectual development (OMIM:614457, occasional)
- RAB3GAP1 (RAB3 GTPase activating protein catalytic subunit 1): Micro syndrome (ORPHA:2510, frequent)
- MT-ND4 (mitochondrially encoded NADH dehydrogenase 4): Leber hereditary optic neuropathy (ORPHA:104, occasional)
- AFG3L2 (AFG3 like matrix AAA peptidase subunit 2): optic atrophy 12 (OMIM:618977, 2/2)
- MECR (mitochondrial trans-2-enoyl-CoA reductase): MEPAN syndrome (ORPHA:508093, occasional)
- RAB3GAP2 (RAB3 GTPase activating non-catalytic protein subunit 2): Micro syndrome (ORPHA:2510, frequent)
- POGZ (pogo transposable element derived with ZNF domain): intellectual disability-microcephaly-strabismus-behavioral abnormalities syndrome (OMIM:616364, 1/2)

Genes in whose patients this phenotype was looked for and not seen (3):
- SNF8 : developmental and epileptic encephalopathy 115 (OMIM:620783, 0/1)
- TUBA4A (tubulin alpha 4a): spastic ataxia 11, autosomal dominant (OMIM:621226, 0/4)
- UCHL1 (ubiquitin C-terminal hydrolase L1): early-onset progressive neurodegeneration-blindness-ataxia-spasticity syndrome (OMIM:615491, 0/2)

Further genes annotated to more specific terms (17):
ATP1A3 ATXN1 CLN8 COX6B1 CWC27 DNM1L ITPR1 MPDU1 NDUFS4 OTX2 POMGNT1 PRPS1 RDH11 SCAPER SPG11 UBAP1L ZNHIT3
